Gene set: BL1154 (TYRO3)
Species: Homo sapiens
Database: Harmonizome dataset NURSA Protein Complexes
Set type: protein complex
Association: protein-protein complex associations by identification of protein in complex recovered using IP-MS
Measurement: protein complex by immuno-precipitation followed by mass spectrometry

Genes (47):
ACTG2, BBOF1, C4B, CEP170, DCD, DENND11, DSG2, EHMT1, EIF4A1, FLNA, GABRR1, GRHPR, GSE1, HDAC1, HELB, HSPA1B, HSPA1L, HSPA2, HSPA5, HSPA6, HSPA8, HSPD1, KDM1A, LMNA, MB21D2,
MYH9, NUCLEOLIN, PCMT1, RCOR1, RIF1, RPS4Y1, SEPTIN2, SEPTIN6, SEPTIN8, SEPTIN9, SSX2IP, TP53BP1, TUBA3E, TUBB, TUBB2A, TUBB4B, TUBB6, UBQLN4, VIM, WDR62, ZNF100, ZNF510
